# persistence of hyaloid vascular system

Organism: Mus musculus
Source: Mouse Genome Informatics, Mammalian Phenotype annotations of single-gene genotypes

failure of the degeneration of the transient vascular system of the eye during development, that normally nourishes the retina, immature lens and primary vitreous of the developing eye

Genes whose perturbation gives this phenotype (212):
- Vcan: Vcan<em2(IMPC)Mbp>/Vcan<+>
- Dnajb11: Dnajb11<tm1b(EUCOMM)Wtsi>/Dnajb11<+>
- Stx5a: Stx5a<tm1b(EUCOMM)Hmgu>/Stx5a<+>
- Irgc: Irgc<em1(IMPC)Tcp>/Irgc<em1(IMPC)Tcp>
- R3hcc1l: R3hcc1l<tm1b(KOMP)Wtsi>/R3hcc1l<tm1b(KOMP)Wtsi>
- Tmcc2: Tmcc2<em1(IMPC)Mbp>/Tmcc2<+>
- Rxfp3: Rxfp3<em1(IMPC)J>/Rxfp3<em1(IMPC)J>
- Gnpat: Gnpat<tm1Just>/Gnpat<tm1Just> PMID:12874108
- Gfpt1: Gfpt1<tm1b(EUCOMM)Wtsi>/Gfpt1<+>
- Ssr1: Ssr1<em1(IMPC)Mbp>/Ssr1<+>
- Lama1 (laminin, alpha 1): Lama1<nmf223>/Lama1<nmf223> PMID:20048158; Lama1<tm2b(EUCOMM)Hmgu>/Lama1<+>
- Fam162a: Fam162a<tm1b(EUCOMM)Hmgu>/Fam162a<tm1b(EUCOMM)Hmgu>
- Mettl23: Mettl23<em1(IMPC)Hmgu>/Mettl23<em1(IMPC)Hmgu>
- Mrpl18: Mrpl18<tm1.1(KOMP)Vlcg>/Mrpl18<+>
- Tspan8 (tetraspanin 8): Tspan8<em1(IMPC)Hmgu>/Tspan8<em1(IMPC)Hmgu>
- Cyba: Cyba<tm1a(EUCOMM)Wtsi>/Cyba<tm1a(EUCOMM)Wtsi>
- Sema3e (sema domain, immunoglobulin domain (Ig), short basic domain, secreted, (semaphorin) 3E): Sema3e<em1(IMPC)H>/Sema3e<em1(IMPC)H>
- Wnt2b: Wnt2b<tm1b(EUCOMM)Wtsi>/Wnt2b<tm1b(EUCOMM)Wtsi>
- Galk2 (galactokinase 2): Galk2<tm1b(EUCOMM)Hmgu>/Galk2<tm1b(EUCOMM)Hmgu>
- Pcnt: Pcnt<em1(IMPC)Mbp>/Pcnt<+>
- Sox30: Sox30<tm1b(KOMP)Wtsi>/Sox30<tm1b(KOMP)Wtsi>
- Slc44a3: Slc44a3<tm1b(EUCOMM)Wtsi>/Slc44a3<tm1b(EUCOMM)Wtsi>
- Ugt2b38 (UDP glucuronosyltransferase 2 family, polypeptide B38): Ugt2b38<em1(IMPC)Tcp>/Ugt2b38<+>
- Ylpm1: Ylpm1<tm1b(KOMP)Wtsi>/Ylpm1<+>
- Kansl1l: Kansl1l<tm1b(EUCOMM)Wtsi>/Kansl1l<tm1b(EUCOMM)Wtsi>
- Hmbox1: Hmbox1<em1(IMPC)Tcp>/Hmbox1<em1(IMPC)Tcp>
- Foxn2: Foxn2<em1(IMPC)Tcp>/Foxn2<em1(IMPC)Tcp>
- Sesn1: Sesn1<tm1b(EUCOMM)Wtsi>/Sesn1<tm1b(EUCOMM)Wtsi>
- Synj1: Synj1<tm1b(EUCOMM)Wtsi>/Synj1<+>
- Msi2: Msi2<em1(IMPC)Mbp>/Msi2<em1(IMPC)Mbp>
- Pygo2: Pygo2<tm1b(EUCOMM)Wtsi>/Pygo2<+>
- Nt5dc1: Nt5dc1<em1(IMPC)J>/Nt5dc1<em1(IMPC)J>
- Ryk: Ryk<em1(IMPC)Mbp>/Ryk<+>
- Ric8a: Ric8a<tm1b(KOMP)Wtsi>/Ric8a<+>
- Kctd1: Kctd1<em1(IMPC)J>/Kctd1<em1(IMPC)J>
- Adamtsl4: Adamtsl4<em1(IMPC)J>/Adamtsl4<em1(IMPC)J>
- Prkcz: Prkcz<tm1a(EUCOMM)Wtsi>/Prkcz<tm1a(EUCOMM)Wtsi> PMID:24652767
- Fhip2a: Fhip2a<em1(IMPC)J>/Fhip2a<em1(IMPC)J>
- Coq6: Coq6<tm1b(EUCOMM)Hmgu>/Coq6<+>
- Emilin3: Emilin3<tm1.1(KOMP)Vlcg>/Emilin3<tm1.1(KOMP)Vlcg>
- Fst: Fst<em1(IMPC)Wtsi>/Fst<+>
- Rab19: Rab19<tm1b(EUCOMM)Hmgu>/Rab19<tm1b(EUCOMM)Hmgu>
- Eif2s2: Eif2s2<em3(IMPC)Bay>/Eif2s2<+>
- Tgfb2: Tgfb2<tm1Doe>/Tgfb2<tm1Doe> PMID:11784073
- Rad51ap1: Rad51ap1<tm1.1(KOMP)Vlcg>/Rad51ap1<tm1.1(KOMP)Vlcg>
- Tusc3: Tusc3<em1(IMPC)J>/Tusc3<+>
- Hnf4a: Hnf4a<tm1b(EUCOMM)Hmgu>/Hnf4a<+>
- Slc6a20b: Slc6a20b<em1(IMPC)J>/Slc6a20b<em1(IMPC)J>
- Fancd2: Fancd2<em1(IMPC)Hmgu>/Fancd2<+>
- Etfb: Etfb<em1(IMPC)Hmgu>/Etfb<+>
- Plxna4: Plxna4<em1(IMPC)Mbp>/Plxna4<em1(IMPC)Mbp>
- Atp1b1: Atp1b1<em1(IMPC)Mbp>/Atp1b1<+>
- Elp4: Elp4<em1(IMPC)Tcp>/Elp4<+>
- Orc6: Orc6<em1(IMPC)J>/Orc6<+>
- Riok3: Riok3<em1(IMPC)Mbp>/Riok3<em1(IMPC)Mbp>
- Spin1: Spin1<tm1.1(KOMP)Vlcg>/Spin1<+>
- Spi1 (Spi-1 proto-oncogene): Spi1<tm1Ram>/Spi1<tm1Ram> PMID:16163358; Spi1<tm1Ram>/Spi1<+> PMID:16163358
- Hsbp1l1: Hsbp1l1<em1(IMPC)J>/Hsbp1l1<em1(IMPC)J>
- Eef1akmt2: Eef1akmt2<tm1b(EUCOMM)Wtsi>/Eef1akmt2<tm1b(EUCOMM)Wtsi>
- Dbnl: Dbnl<tm1b(KOMP)Wtsi>/Dbnl<tm1b(KOMP)Wtsi>
- Pdcd7: Pdcd7<em1(IMPC)Mbp>/Pdcd7<+>
- Mocs2: Mocs2<tm1b(EUCOMM)Wtsi>/Mocs2<+>
- Nr2f1: Nr2f1<tm1.1(KOMP)Mbp>/Nr2f1<+>
- Klhl12 (kelch-like 12): Klhl12<em1(IMPC)Tcp>/Klhl12<em1(IMPC)Tcp>
- Atg14: Atg14<em1(IMPC)Mbp>/Atg14<+>
- Kirrel1: Kirrel1<em1(IMPC)Mbp>/Kirrel1<+>
- Rcn1: Rcn1<tm1b(EUCOMM)Hmgu>/Rcn1<tm1b(EUCOMM)Hmgu>
- Aptx (aprataxin): Aptx<tm1b(EUCOMM)Hmgu>/Aptx<tm1b(EUCOMM)Hmgu>
- Atf7: Atf7<tm2b(EUCOMM)Hmgu>/Atf7<tm2b(EUCOMM)Hmgu>
- Cbx2: Cbx2<tm1b(KOMP)Wtsi>/Cbx2<+>
- Myo10: Myo10<m1J>/Myo10<m1J>; Myo10<tm2(KOMP)Wtsi>/Myo10<tm2(KOMP)Wtsi>; Myo10<m1J>/Myo10<m1J> PMID:29229982; 2 more
- Mettl5: Mettl5<em1(IMPC)Hmgu>/Mettl5<em1(IMPC)Hmgu>
- Dnm1l: Dnm1l<tm1b(KOMP)Wtsi>/Dnm1l<+>
- Prc1: Prc1<tm1b(EUCOMM)Hmgu>/Prc1<+>
- Col4a5: Col4a5<tm1b(EUCOMM)Wtsi>/Y
- Casz1: Casz1<tm1b(EUCOMM)Hmgu>/Casz1<+>
- Slc25a30: Slc25a30<tm1a(EUCOMM)Wtsi>/Slc25a30<tm1a(EUCOMM)Wtsi>
- Rbl2: Rbl2<tm1b(EUCOMM)Hmgu>/Rbl2<+>
- Dnase1l2: Dnase1l2<tm1.1(KOMP)Wtsi>/Dnase1l2<tm1.1(KOMP)Wtsi>
- Hmmr: Hmmr<tm1b(EUCOMM)Hmgu>/Hmmr<tm1b(EUCOMM)Hmgu>
- Gne (glucosamine (UDP-N-acetyl)-2-epimerase/N-acetylmannosamine kinase): Gne<em1(IMPC)Mbp>/Gne<+>
- Ccbe1: Ccbe1<em1(IMPC)Mbp>/Ccbe1<+>
- Cldn13: Cldn13<em1(IMPC)J>/Cldn13<em1(IMPC)J>
- U2af1: U2af1<em1(IMPC)J>/U2af1<+>
- Rusc1: Rusc1<em1(IMPC)J>/Rusc1<em1(IMPC)J>
- Tada1: Tada1<tm1b(KOMP)Wtsi>/Tada1<+>
- Bltp1: Bltp1<tm1b(EUCOMM)Hmgu>/Bltp1<+>
- Cyp7a1: Cyp7a1<tm1b(EUCOMM)Wtsi>/Cyp7a1<tm1b(EUCOMM)Wtsi>
- Cyp4f14 (cytochrome P450, family 4, subfamily f, polypeptide 14): Cyp4f14<tm1b(EUCOMM)Hmgu>/Cyp4f14<tm1b(EUCOMM)Hmgu>
- Lrp5: Lrp5<tm1Lex>/Lrp5<tm1Lex> PMID:15537447; Lrp5<tm1Kry>/Lrp5<tm1Kry> PMID:11956231; Lrp5<tm1Kry>/Lrp5<tm1Kry> PMID:16163358; 2 more
- Rfk: Rfk<em1(IMPC)Mbp>/Rfk<+>
- Nifk: Nifk<em1(IMPC)Mbp>/Nifk<+>
- Zbtb12: Zbtb12<em1(IMPC)J>/Zbtb12<em1(IMPC)J>
- Dst: Dst<tm1b(EUCOMM)Wtsi>/Dst<+>
- Fgfr1op2: Fgfr1op2<em1(IMPC)Mbp>/Fgfr1op2<+>
- Pip5k1c: Pip5k1c<tm1b(KOMP)Wtsi>/Pip5k1c<+>
- Dnmt3l: Dnmt3l<tm1b(EUCOMM)Hmgu>/Dnmt3l<tm1b(EUCOMM)Hmgu>
- Zswim6: Zswim6<em1(IMPC)J>/Zswim6<+>
- Cth: Cth<tm1b(EUCOMM)Hmgu>/Cth<tm1b(EUCOMM)Hmgu>
- Tcf21: Tcf21<em1(IMPC)Mbp>/Tcf21<+>
- Calhm2: Calhm2<tm1b(KOMP)Mbp>/Calhm2<tm1b(KOMP)Mbp>
- Casp2: Casp2<em1(IMPC)Mbp>/Casp2<em1(IMPC)Mbp>
- Sostdc1: Sostdc1<tm1.1(KOMP)Vlcg>/Sostdc1<tm1.1(KOMP)Vlcg>
- Chrnb2 (cholinergic receptor nicotinic beta 2 subunit): Chrnb2<tm1b(EUCOMM)Hmgu>/Chrnb2<+>
- Crabp1: Crabp1<tm1b(EUCOMM)Wtsi>/Crabp1<tm1b(EUCOMM)Wtsi>
- Thop1: Thop1<em1(IMPC)Mbp>/Thop1<em1(IMPC)Mbp>
- Bcorl1: Bcorl1<em1(IMPC)Tcp>/Y
- Cidec (cell death-inducing DFFA-like effector c): Cidec<tm1b(EUCOMM)Wtsi>/Cidec<tm1b(EUCOMM)Wtsi>
- Rab11a: Rab11a<tm1b(KOMP)Wtsi>/Rab11a<+>
- Tgm6: Tgm6<tm1a(KOMP)Wtsi>/Tgm6<tm1a(KOMP)Wtsi>
- Tomm40: Tomm40<em1(IMPC)J>/Tomm40<+>
- Ror2: Ror2<em1(IMPC)Mbp>/Ror2<+>
- Ccnt1: Ccnt1<em1(IMPC)J>/Ccnt1<em1(IMPC)J>
- Zfc3h1: Zfc3h1<em1(IMPC)Mbp>/Zfc3h1<+>
- Txnl1: Txnl1<em1(IMPC)Tcp>/Txnl1<em1(IMPC)Tcp>
- Rbp4: Rbp4<tm1.1(KOMP)Vlcg>/Rbp4<tm1.1(KOMP)Vlcg>
- Stmn4 (stathmin-like 4): Stmn4<tm1b(KOMP)Wtsi>/Stmn4<tm1b(KOMP)Wtsi>
- Ncor2: Ncor2<em1(IMPC)Mbp>/Ncor2<+>
- Sox4: Sox4<em1(IMPC)Mbp>/Sox4<+>
- Septin2: Septin2<em1(IMPC)Tcp>/Septin2<+>
- Ncoa3: Ncoa3<tm1b(EUCOMM)Wtsi>/Ncoa3<tm1b(EUCOMM)Wtsi>; Ncoa3<tm1b(EUCOMM)Wtsi>/Ncoa3<+>
- Fam120b: Fam120b<tm1b(EUCOMM)Hmgu>/Fam120b<+>
- Ift81: Ift81<tm1b(EUCOMM)Wtsi>/Ift81<+>
- Alg11: Alg11<tm1.1(KOMP)Vlcg>/Alg11<+>
- Frmd6 (FERM domain containing 6): Frmd6<em1(IMPC)H>/Frmd6<em1(IMPC)H>
- Xdh: Xdh<em1(IMPC)Mbp>/Xdh<+>
- Agap1 (ArfGAP with GTPase domain, ankyrin repeat and PH domain 1): Agap1<tm1a(EUCOMM)Wtsi>/Agap1<tm1a(EUCOMM)Wtsi>
- Xbp1: Xbp1<tm1b(EUCOMM)Wtsi>/Xbp1<+>
- Atp11b: Atp11b<em1(IMPC)Tcp>/Atp11b<em1(IMPC)Tcp>
- Ptma: Ptma<tm1.1(KOMP)Vlcg>/Ptma<+>
- Sptan1: Sptan1<em1(IMPC)Mbp>/Sptan1<+>
- Nbas: Nbas<tm1b(EUCOMM)Hmgu>/Nbas<+>
- Top2b: Top2b<em1(IMPC)Mbp>/Top2b<+>
- Hacd1: Hacd1<em1(IMPC)Mbp>/Hacd1<+>
- Fah: Fah<em1(IMPC)Mbp>/Fah<+>
- Akr1d1: Akr1d1<tm1.1(KOMP)Vlcg>/Akr1d1<tm1.1(KOMP)Vlcg>
- Ntf5: Ntf5<tm1b(EUCOMM)Hmgu>/Ntf5<tm1b(EUCOMM)Hmgu>
- Fzd4: Fzd4<tm1Nat>/Fzd4<tm1Nat> PMID:15035989
- nmf131: nmf131/nmf131
- Mfsd1: Mfsd1<em1(IMPC)Tcp>/Mfsd1<em1(IMPC)Tcp>
- Clec5a (C-type lectin domain family 5, member a): Clec5a<em1(IMPC)Mbp>/Clec5a<em1(IMPC)Mbp>
- Apaf1: Apaf1<Gt(IRESBetageo)XIX18Pgr>/Apaf1<Gt(IRESBetageo)XIX18Pgr> PMID:9753320
- Tle3 (transducin-like enhancer of split 3): Tle3<em1(IMPC)Mbp>/Tle3<em1(IMPC)Mbp>
- Zbtb4 (zinc finger and BTB domain containing 4): Zbtb4<tm1.1(KOMP)Vlcg>/Zbtb4<tm1.1(KOMP)Vlcg>
- Zbtb43: Zbtb43<tm1b(KOMP)Mbp>/Zbtb43<+>
- Nucks1: Nucks1<tm1b(EUCOMM)Hmgu>/Nucks1<tm1b(EUCOMM)Hmgu>
- Zfp423: Zfp423<em1(IMPC)J>/Zfp423<+>
- Prkd2: Prkd2<em1(IMPC)Hmgu>/Prkd2<em1(IMPC)Hmgu>
- Lactb: Lactb<tm1.1(KOMP)Mbp>/Lactb<tm1.1(KOMP)Mbp>
- Tph2: Tph2<em1(IMPC)Mbp>/Tph2<+>
- Pdhx: Pdhx<tm1b(EUCOMM)Hmgu>/Pdhx<+>
- Klf7: Klf7<tm1b(EUCOMM)Hmgu>/Klf7<+>
- Fpr3: Fpr3<tm1b(EUCOMM)Hmgu>/Fpr3<tm1b(EUCOMM)Hmgu>
- Rab3gap2: Rab3gap2<tm1b(KOMP)Wtsi>/Rab3gap2<tm1b(KOMP)Wtsi>
- Atn1 (atrophin 1): Atn1<tm1b(EUCOMM)Wtsi>/Atn1<tm1b(EUCOMM)Wtsi>
- Cyb561a3 (cytochrome b561 family, member A3): Cyb561a3<tm2b(EUCOMM)Hmgu>/Cyb561a3<tm2b(EUCOMM)Hmgu>
- Cxcr4: Cxcr4<em1(IMPC)Mbp>/Cxcr4<+>
- Gmps: Gmps<em1(IMPC)Tcp>/Gmps<+>
- Col18a1 (collagen, type XVIII, alpha 1): Col18a1<tm1Hms>/Col18a1<tm1Hms> PMID:11927538
- Ints10: Ints10<tm1b(KOMP)Wtsi>/Ints10<+>
- Clstn1: Clstn1<tm1b(EUCOMM)Hmgu>/Clstn1<tm1b(EUCOMM)Hmgu>
- Mapt: Mapt<tm1b(EUCOMM)Hmgu>/Mapt<tm1b(EUCOMM)Hmgu>
- Nadk2: Nadk2<em1(IMPC)J>/Nadk2<+>
- Fbxo30: Fbxo30<tm1b(KOMP)Wtsi>/Fbxo30<+>
- Fads6: Fads6<tm1b(EUCOMM)Wtsi>/Fads6<tm1b(EUCOMM)Wtsi>
- Myo7a: Myo7a<tm1a(EUCOMM)Wtsi>/Myo7a<tm1a(EUCOMM)Wtsi>
- Csnk1g2 (casein kinase 1, gamma 2): Csnk1g2<tm1b(EUCOMM)Wtsi>/Csnk1g2<tm1b(EUCOMM)Wtsi>
- Syde1: Syde1<tm1b(EUCOMM)Hmgu>/Syde1<+>
- Tspan12: Tspan12<tm1Wye>/Tspan12<tm1Wye> PMID:19837033
- Pcdh18: Pcdh18<tm1.1(KOMP)Vlcg>/Pcdh18<tm1.1(KOMP)Vlcg>
- Trp53: Trp53<tm1b(EUCOMM)Hmgu>/Trp53<tm1b(EUCOMM)Hmgu>
- Vegfa: Vegfa<tm1Pec>/Vegfa<tm1Pec> PMID:11827992
- Tgds: Tgds<em1(IMPC)Mbp>/Tgds<+>
- Bmp4: Bmp4<tm1Blh>/Bmp4<+> PMID:11722794
- Cox5b: Cox5b<tm2b(EUCOMM)Hmgu>/Cox5b<+>
- Ptpn18: Ptpn18<em1(IMPC)J>/Ptpn18<+>
- Rpl24 (ribosomal protein L24): Rpl24<Bst>/Rpl24<+> PMID:10681427
- Pi16: Pi16<em1(IMPC)Mbp>/Pi16<em1(IMPC)Mbp>
- Dnai7: Dnai7<em1(IMPC)Tcp>/Dnai7<em1(IMPC)Tcp>
- Zfp930: Zfp930<tm1b(KOMP)Wtsi>/Zfp930<tm1b(KOMP)Wtsi>
- Nr2e1: Nr2e1<frc>/Nr2e1<frc> PMID:11997145
- Cstf3: Cstf3<tm2b(EUCOMM)Hmgu>/Cstf3<+>
- Fgd5: Fgd5<em1(IMPC)Mbp>/Fgd5<+>
- Plac8: Plac8<tm1b(EUCOMM)Hmgu>/Plac8<tm1b(EUCOMM)Hmgu>
- Mynn: Mynn<em1(IMPC)J>/Mynn<em1(IMPC)J>
- Rabgap1: Rabgap1<tm1b(EUCOMM)Hmgu>/Rabgap1<tm1b(EUCOMM)Hmgu>
- Ints15: Ints15<em1Takas>/Ints15<em1Takas> PMID:36851842; Ints15<em1Takas>/Ints15<+> PMID:36851842; Ints15<em2Takas>/Ints15<+> PMID:36851842
- Lpp: Lpp<tm1b(KOMP)Wtsi>/Lpp<tm1b(KOMP)Wtsi>
- Rbbp8nl: Rbbp8nl<em1(IMPC)J>/Rbbp8nl<em1(IMPC)J>
- Gabrg2: Gabrg2<em1(IMPC)Mbp>/Gabrg2<+>
- Angpt2: Angpt2<tm1Gdy>/Angpt2<tm1Gdy> PMID:12361603
- Cdk5rap3: Cdk5rap3<tm1b(EUCOMM)Hmgu>/Cdk5rap3<+>
- Ostf1: Ostf1<tm1b(EUCOMM)Hmgu>/Ostf1<tm1b(EUCOMM)Hmgu>
- Tbx1: Tbx1<em1(IMPC)Mbp>/Tbx1<+>
- Tbc1d5: Tbc1d5<em1(IMPC)J>/Tbc1d5<em1(IMPC)J>
- Alas1: Alas1<em1(IMPC)Mbp>/Alas1<+>
- Arhgap44 (Rho GTPase activating protein 44): Arhgap44<em1(IMPC)J>/Arhgap44<em1(IMPC)J>
- Pdzrn3: Pdzrn3<em1(IMPC)J>/Pdzrn3<+>
- Kifc2: Kifc2<tm1.1(KOMP)Vlcg>/Kifc2<tm1.1(KOMP)Vlcg>
- Ptpru (protein tyrosine phosphatase receptor type U): Ptpru<tm1.1(KOMP)Vlcg>/Ptpru<tm1.1(KOMP)Vlcg>
- Usp38: Usp38<tm1b(EUCOMM)Hmgu>/Usp38<tm1b(EUCOMM)Hmgu>
- Cacna2d2: Cacna2d2<em1(IMPC)Mbp>/Cacna2d2<+>
- Cthrc1: Cthrc1<em1(IMPC)Mbp>/Cthrc1<em1(IMPC)Mbp>
- Alox15: Alox15<tm1b(KOMP)Mbp>/Alox15<tm1b(KOMP)Mbp>
- Qars1: Qars1<em1(IMPC)Mbp>/Qars1<+>
- Vangl2: Vangl2<em1(IMPC)Mbp>/Vangl2<+>
- Rarb: Rarb<tm1Mma>/Rarb<tm1Mma> PMID:9240560
- Lmcd1: Lmcd1<em1(IMPC)J>/Lmcd1<em1(IMPC)J>
- Pcsk1: Pcsk1<tm1b(EUCOMM)Wtsi>/Pcsk1<+>
- Tat: Tat<em1(IMPC)J>/Tat<em1(IMPC)J>
- Lef1: Lef1<tm1Rug>/Lef1<tm1Rug> PMID:16163358
- Klhdc10: Klhdc10<em1(IMPC)J>/Klhdc10<em1(IMPC)J>

Identifier: MP:0001289
Synonyms: persistence of hyaloid capillary system
Parent terms: is a abnormal eye development; is a abnormal vitreous body morphology
